Organism: Bos taurus
Source: Gene Ontology annotations
Aspect: biological process
Evidence codes: IEA electronic annotation

Genes annotated directly (2):
- MSN (moesin): involved in, IEA
- NHERF1 (NHERF family PDZ scaffold protein 1): involved in, IEA

Further genes annotated to more specific terms (6):
- NKX3-1 (NK3 homeobox 1)
- TGFB1 (transforming growth factor beta 1)
- SCRIB (scribble planar cell polarity protein)
- ELF3 (E74 like ETS transcription factor 3)
- CRIP1 (cysteine rich protein 1)
- TGFB2 (transforming growth factor beta 2)

GO term: gland morphogenesis
The process in which the anatomical structures of a gland are generated and organized.
Identifier: GO:0022612
Parent terms: is a animal organ morphogenesis; part of gland development
Child terms with annotated genes: salivary gland morphogenesis (3); mammary gland morphogenesis (2); prostate gland morphogenesis (2)
